mucopolysaccharidosis type IIIA
Danio rerio, Alliance of Genome Resources disease annotations

A mucopolysaccharidosis III characterized by severe clinical manifestation and earlier age of onset compared to other forms of mucopolysaccharidosis III that has material basis in homozygous or compound heterozygous mutation in the SGSH gene on chromosome 17q25.3.

Identifier: DOID:0111395
Synonyms: heparan sulfamidase deficiency; MPS 3 A; MPS3A; MPS III A; MPS IIIA; MPSIIIA
Parent terms: is a autosomal recessive disease; is a mucopolysaccharidosis III
Evidence codes: IEA electronic annotation; TAS traceable author statement

Associated genes (1):
- sgsh (N-sulfoglucosamine sulfohydrolase (sulfamidase)): implicated, TAS (mnu301) PMID:34073041 | implicated via orthology, IEA based on SGSH (Hsa)
